Methylmalonic acid
Homo sapiens, Harmonizome dataset HMDB Metabolites of Enzymes

A dicarboxylic acid that is malonic acid in which one of the methylene hydrogens is substituted by a methyl group. (Chemical Entities of Biological Interest Ontology, CHEBI_30860)

Link: http://www.hmdb.ca/metabolites/HMDB00202
Set type: metabolite
Association: protein-metabolite associations by manual literature curation
Measurement: association by literature curation

Genes (7):
- ALDH1A3 (aldehyde dehydrogenase 1 family member A3)
- ALDH1B1 (aldehyde dehydrogenase 1 family member B1)
- ALDH2 (aldehyde dehydrogenase 2 family member)
- ALDH3A2 (aldehyde dehydrogenase 3 family member A2)
- ALDH7A1 (aldehyde dehydrogenase 7 family member A1)
- ALDH9A1 (aldehyde dehydrogenase 9 family member A1)
- AOX1 (aldehyde oxidase 1)
